Organism: Sus scrofa
Source: Gene Ontology annotations
Aspect: cellular component
Evidence codes: IEA electronic annotation

Genes annotated directly (1):
- DENR (density regulated re-initiation and release factor): part of, IEA

Further genes annotated to more specific terms (1):
RPL38

GO term: translation initiation complex
A ribonucleoprotein complex that contains a ribosome, mRNA, and initiator tRNA; the functional ribosome is at the AUG, with the methionyl/formyl-methionyl-tRNA positioned at the P site.
Identifier: GO:0070992
Parent terms: is a ribonucleoprotein complex; part of cytoplasm
Child terms with annotated genes: eukaryotic 80S initiation complex (1)
